Gene set: increased susceptibility to endotoxin shock
Species: Mus musculus (genes given as human orthologs)
Database: Harmonizome dataset MPO Gene-Phenotype Associations
Description: more than the expected early reaction of the microcirculation to endotoxins such as LPS, characterized by movement of fluid and leukocytes from the blood into extravascular tissues and often resulting in death (Mammalian Phenotype Ontology, MP_0008735)
Link: http://www.informatics.jax.org/searches/Phat.cgi?id=MP:0008735
Set type: phenotype
Association: gene-phenotype associations from phenotyping studies of knockout mice
Measurement: association by various assays depending on phenotype

Genes (53):
IL10, MST1R, JUND, DUSP1, OTC, TNFRSF1A, NLRX1, ARRB2, IL1RN, NFKBID, LIF, TNF, ASH1L, GFI1, CMKLR1, STAT3, LEP, FOS, IL6ST, PTGS2, CASP12, TIA1, USP18, HNRNPD, BCR,
FES, C3AR1, SLPI, PARG, LGALS3BP, IRAK3, SIGIRR, SRXN1, PILRA, RCAN1, TBK1, PIAS1, TIPE2, NCOA3, SERPINA6, KCNJ8, LEPR, LAT2, NLRC3, PTGS1, PCSK1, IL22, TRAFD1, ATF2, MEFV,
MERTK, TREML1, THBD
